Phenotype: Thick hair
Species: Homo sapiens
Database: Human Phenotype Ontology gene annotations
Description: Increased density of hairs, i.e., and elevated number of hairs per unit area.
Identifier: HP:0100874
Synonyms: Increased follicular density; Increased hair density
Parent terms: is a Abnormal hair quantity

Genes with this phenotype in their diseases (21):
- CLDN1 (claudin 1): neonatal ichthyosis-sclerosing cholangitis syndrome (OMIM:607626)
- ATP6V1A (ATPase H+ transporting V1 subunit A): Autosomal recessive cutis laxa type 2, classic type (ORPHA:357074, very frequent)
- VPS13B (vacuolar protein sorting 13 homolog B): Cohen syndrome (ORPHA:193, frequent)
- ATP7A (ATPase copper transporting alpha): Occipital horn syndrome (ORPHA:198, occasional)
- ZFX (zinc finger protein X-linked): intellectual developmental disorder, X-linked, syndromic 37 (OMIM:301118, 1/18)
- ATP6V1E1 (ATPase H+ transporting V1 subunit E1): Autosomal recessive cutis laxa type 2, classic type (ORPHA:357074, very frequent)
- INSR (insulin receptor): Rabson-Mendenhall syndrome (ORPHA:769, frequent)
- NEK1 (NIMA related kinase 1): Orofaciodigital syndrome type 2 (ORPHA:2751, occasional)
- KCNN3 (potassium calcium-activated channel subfamily N member 3): Zimmermann-Laband syndrome 3 (OMIM:618658, 1/3)
- ASXL1 (ASXL transcriptional regulator 1): Bohring-Opitz syndrome (OMIM:605039)
- SMC3 (structural maintenance of chromosomes 3): Cornelia de Lange syndrome 3 (OMIM:610759)
- AFF4 (ALF transcription elongation factor 4): cognitive impairment - coarse facies - heart defects - obesity - pulmonary involvement - short stature - skeletal dysplasia syndrome (OMIM:616368, 1/3); Cognitive impairment-coarse facies-heart defects-obesity-pulmonary involvement-short stature-skeletal dysplasia syndrome (ORPHA:444077, frequent)
- KCNH1 (potassium voltage-gated channel subfamily H member 1): Zimmermann-Laband syndrome 1 (OMIM:135500, 2/6)
- RUSC2 (RUN and SH3 domain containing 2): intellectual developmental disorder, autosomal recessive 61 (OMIM:617773, 1/3)
- VPS33A (VPS33A core subunit of CORVET and HOPS complexes): Mucopolysaccharidosis-like syndrome with congenital heart defects and hematopoietic disorders (ORPHA:505248, occasional)
- COG4 (component of oligomeric golgi complex 4): COG4-CDG (ORPHA:263501, frequent); COG4-congenital disorder of glycosylation (OMIM:613489, 1/1)
- ATP6V0A2 (ATPase H+ transporting V0 subunit a2): Autosomal recessive cutis laxa type 2, classic type (ORPHA:357074, very frequent)
- KCNK4 (potassium two pore domain channel subfamily K member 4): facial dysmorphism, hypertrichosis, epilepsy, intellectual/developmental delay, and gingival overgrowth syndrome (OMIM:618381, 3/3)
- NDUFAF6 (NADH:ubiquinone oxidoreductase complex assembly factor 6): mitochondrial complex I deficiency, nuclear type 17 (OMIM:618239, 1/1)
- KMT2A (lysine methyltransferase 2A): Wiedemann-Steiner syndrome (OMIM:605130, 4/5)
- MSTO1 (misato mitochondrial distribution and morphology regulator 1): mitochondrial myopathy-cerebellar ataxia-pigmentary retinopathy syndrome (OMIM:617675); Mitochondrial myopathy-cerebellar ataxia-pigmentary retinopathy syndrome (ORPHA:502423, frequent)
